Set: TG(18:3(9Z,12Z,15Z)/18:2(9Z,12Z)/20:5(5Z,8Z,11Z,14Z,17Z))[iso6]
Species: Homo sapiens
Database: Harmonizome dataset HMDB Metabolites of Enzymes
Link: http://www.hmdb.ca/metabolites/HMDB10508
Set type: metabolite
Association: protein-metabolite associations by manual literature curation
Measurement: association by literature curation

Genes (26):
PNPLA4, MOGAT2, PNPLA3, MOGAT3, PLIN4, PLB1, LIPF, LIPG, MTTP, LPL, DGAT1, MOGAT1, APOC2, MGLL, PNPLA2, LIPE, P4HB, LIPC, PNLIPRP3, DGAT2, CES1, GPAT3, PNLIPRP1, CEL, PNLIP,
PNLIPRP2
